Set: proteolysis (GO:0006508)
Species: Drosophila melanogaster
Database: FlyEnrichr library GO Biological Process GeneRIF
Set type: genes linked to the term through PubMed papers that mention both

Genes (15):
Abl Akap200 arm ci Desat1 eff Egfr Fbxl4 Graf hh hpo N nmo pk POSH
